microRNA set: peroxisome membrane class-1 targeting sequence binding (GO:0036105)
Species: Homo sapiens
Database: miEAA, GO Annotations indirect mature

microRNAs (2):
- hsa-miR-221-3p
- hsa-miR-31-5p
